Curated Gene Ontology annotations of one organism
Evidence codes: ISS sequence or structural similarity

extracellular region (cellular component, GO:0005576)
- G (Major surface glycoprotein G): located in, ISS

host cell plasma membrane (cellular component, GO:0020002)
- G: located in, ISS

virion membrane (cellular component, GO:0055036)
- G: located in, ISS

Organism: Bovine respiratory syncytial virus strain 220-60
